Epla
Caenorhabditis elegans, WormBase anatomy annotations

embryonic cell

Identifier: WBbt:0006661
Parent terms: is a E lineage cell; is a embryonic cell

Genes expressed here (12):
- nhr-79 (Nuclear hormone receptor family member nhr-79;Nuclear receptor domain-containing protein): WBPaper00040986; WBPaper00005281
- unc-32 (V-type proton ATPase 116 kDa subunit a 1): WBPaper00002318
- B0228.7 (S-methyl-5'-thioadenosine phosphorylase): uncertain, WBPaper00002318
- pha-4 (Defective pharyngeal development protein 4): WBPaper00040986; WBPaper00002565; WBPaper00031983
- F53H8.3 (Major facilitator superfamily (MFS) profile domain-containing protein): WBPaper00005281
- hcp-3 (Histone H3-like centromeric protein hcp-3): uncertain, WBPaper00005281
- rsks-1 (Ribosomal protein S6 kinase beta): WBPaper00005281
- elt-2 (Transcription factor elt-2): WBPaper00040986; WBPaper00003129
- hlh-2 (Helix-loop-helix protein hlh-2): WBPaper00002826
- srh-2 (G protein-coupled receptor;Serpentine Receptor, class H): WBPaper00002197
- F22B7.9 (uncharacterized protein): WBPaper00002318
- med-1 (GATA-type domain-containing protein): WBPaper00004636

Genes expressed here: WBPaper00040986 (34):
attf-2 ceh-21 dhhc-10 die-1 dpy-31 eef-1A.1 egl-27 elt-6 F16B12.6 fkh-4 hmg-1.2 lgmn-1 lin-13 lin-26 lir-2 mel-28 myrf-2 nhr-68 nhr-69 nob-1 pbrm-1 pgp-2 R144.3 rbm-26 saeg-2
sdz-38 sma-9 sup-37 swsn-7 tbx-11 tbx-9 tps-2 unc-130 zip-9
